# Gray platelet syndrome

Organism: Homo sapiens
Source: Enrichr library Rare Diseases GeneRIF Gene Lists
Set type: genes associated with a disease
Resource: https://www.ncbi.nlm.nih.gov/gene/about-generif

Genes (16):
- GATA1 (GATA binding protein 1)
- RUNX1 (RUNX family transcription factor 1)
- NBEAL2 (neurobeachin like 2)
- GP5 (glycoprotein V platelet)
- MASTL (microtubule associated serine/threonine kinase like)
- VPS33B (VPS33B late endosome and lysosome associated)
- GP1BB (glycoprotein Ib platelet subunit beta)
- GP9 (glycoprotein IX platelet)
- PF4 (platelet factor 4)
- SERPINE2 (serpin family E member 2)
- MYH9 (myosin heavy chain 9)
- GP1BA (glycoprotein Ib platelet subunit alpha)
- GFI1B (growth factor independent 1B transcriptional repressor)
- TREML1 (triggering receptor expressed on myeloid cells like 1)
- VAMP7 (vesicle associated membrane protein 7)
- FLNA (filamin A)
